Organism: Rattus norvegicus
Source: Gene Ontology annotations
Aspect: biological process
Evidence codes: IBA biological aspect of ancestor; IEA electronic annotation; ISO sequence orthology; ISS sequence or structural similarity

Genes annotated directly (5):
- Cdk2 (cyclin dependent kinase 2): involved in, IBA; ISO
- Nbn (nibrin): involved in, ISS; ISO
- Ppp1ca (protein phosphatase 1 catalytic subunit alpha): involved in, IEA; ISO
- Rif1 (replication timing regulatory factor 1): involved in, IEA; ISO
- Rtel1 (regulator of telomere elongation helicase 1): involved in, IEA; ISO

Further genes annotated to more specific terms (5):
Dclre1b, Acd, Terf2ip, Terf2, Apex1

GO term: telomere maintenance in response to DNA damage
Any process that occur in response to the presence of critically short or damaged telomeres.
Identifier: GO:0043247
Synonyms: DNA damage response, telomere maintenance
Parent terms: is a telomere maintenance; is a DNA damage response
Child terms with annotated genes: protection from non-homologous end joining at telomere (5); telomere maintenance via base-excision repair (1)
